rectal cancer cell line
Homo sapiens, Harmonizome dataset TISSUES Text-mining Tissue Protein Expression Evidence Scores

Set type: tissue
Association: protein-tissue associations from automated text-mining of biomedical literature
Measurement: association by text-mining

Genes (1642):
ABCB1, CALCOCO2, CASP3, TP53, SI, CDH1, OCLN, AKT1, BAX, TOP1, CCND1, TYMS, TJP1, PTGS2, ANXA5, CDKN1A, TNFSF10, MUC2, HRAS, KRAS, NRAS, BIRC5, ABCG2, CASP8, CDX2,
EGFR, HNF4A, PARP1, CXCL8, ABCC3, CASP9, TNF, CLDN1, CA7, ABCC2, CYP3A4, IL1B, BCL2L1, CLDN7, SLC15A1, JUN, FURIN, MLH1, NPC1L1, VDR, MRPS7, MMP7, CDK2, CHEK1, NR1I2,
CLDN4, DPP4, SRC, PROM1, NQO1, MMP2, FN1, APOB, HDAC9, CCNB1, CDK4, TYMP, CD44, APC, MMP9, H2AX, NFKBIA, ALPG, ALPI, ALPP, TFF3, ALPL, MTOR, CDX1, CTNNB1,
PPARG, XIAP, MUC1, LCT, SLC36A1, SLC11A2, NTS, UGT1A1, MUC5B, TNFRSF10B, ODC1, HNF1A, GSTA1, UGT1A6, CEACAM5, SLC35A2, SMAD4, CFTR, SYNE1, PIGR, CYP1A1, STAT3, MSH2, FASLG, B3GAT2,
TF, CCL20, TGFB1, EPCAM, DNMT1, SLCO2B1, ICAM1, SLC16A1, GSTA2, FTH1, VIP, ALB, CDK1, GSTA4, PPIG, AXIN1, INS, IGF1R, GSTA3, UGT1A9, DNMT3B, AHR, CDC25C, NOX1, LPA,
VEGFA, SLC10A2, FTL, UGT1A10, PCNA, SELE, NR1H4, CAT, CEACAM1, TFRC, HDAC1, UGT1A8, TLR5, IGHV3-30, ERBB2, RAC1, CA9, LGR5, HIF1A, C19orf48P, RAC3, ABCC1, MAPK8, CEACAM6, LOX,
LGALS7, MUC3A, AURKB, MET, H3-7, HSPA4, H3-3B, H3-3A, GPX2, TLR4, SLC2A2, DIABLO, ABCC4, HEPH, GAST, CASP7, HSP90AA1, ZHX2, CSN1S1, MAPK3, PIK3CA, UGT1A5, MTTP, STAT1, FLT1,
UGT1A7, PXN, GSTP1, DEFB4A, UGT1A3, ENPP7, IFNA1, MAPK14, CCKBR, LTF, APOA1, PTEN, MYLK, SOD2, IL6, CDKN2A, GSK3B, TOB1, CDC42, AIFM1, IGF1, UGT1A4, ANPEP, EIF2AK3, MYC,
CAV1, MCRIP2, PTPA, NTSR1, SLC26A3, CLDN3, ABCA1, CDKN1B, FOS, CYBRD1, ZEB1, DNTT, SLC46A1, SLC5A6, CTNND1, TNFRSF1A, DPYD, SREBF2, PPARA, SLCO1B3, KDR, TRPV6, TSPO, ZBTB10, MVP,
PCSK6, KLF4, MIR145, TLR2, ATM, CRYZ, PCSK7, RGS19, DNAH8, CD55, LEF1, APOA4, GPX1, MYLK3, SLC25A26, GLB1, F2RL1, CDC25A, MGMT, ITGA2, FADD, GAPDH, CXCR4, SRSF1, TAP1,
SAT1, TIAM1, GPX4, DECR1, SLC40A1, CDH17, PLAU, NHERF2, ERBB3, MARVELD2, HNF1B, CD79A, NOXA1, JUP, CD86, AK6, TNIK, HMGCR, RNGTT, IL2, UPP1, PLK1, GATA6, SLC2A1, ACTB,
AXIN2, TCN2, FABP6, RBP2, XAF1, MSH6, TERT, PBK, TFF2, NR1I3, CSK, CSE1L, ACTG1, AREG, FABP2, BCL2L11, S100G, GSTT2, BIRC2, MX1, ERCC1, SLC22A1, AKR1B1, GSTT2B, NHERF1,
BCL2, CDK6, CXCL10, ST6GAL1, RHAG, SLC19A3, WNT3A, MUC12, IGFBP2, SP1, GPX5, ANG, ESR2, PRKDC, F2, TOLLIP, KRT20, RB1, SLCO1B1, HMOX1, IRF1, SLC2A5, CYP1A2, BIRC7, SCARB1,
ALOX5, TXN, HGF, STX3, HAMP, MGAT5, IL17C, TJP2, IGFBP7, BSG, CEL, ITGB4, KRT23, CYP24A1, KRT18, RELA, IGF2, MUC4, ESR1, PDCL2, EZR, TOP3A, CD24, SULT1A1, SLC6A6,
NFIB, KHSRP, ATF3, SMAD2, STAT6, TJP3, ENDOG, PTPN12, BECN1, CHKA, CDCP1, CBS, NUAK1, MSH3, SLC9A3, IL4, SLC39A4, SLC19A2, MIR21, CCND3, TXNRD1, PTPN13, SULT1A4, DACH1, FMNL2,
SEBOX, TNS4, PRDX5, CCL2, CBL, FOLR1, RUNX3, APAF1, HDAC2, SELENOS, IFNB1, PTGER4, IL1A, NFIA, TFIP11, ST14, APOC3, MYO5B, GSTM2, MUC6, TCF7L2, LAP3, MIR221, PTPRD, UGT2B7,
NOS2, PRODH, GDF15, SLC30A5, NFE2L2, FASN, LGALS3, SLFN12, SLCO1A2, NFIC, NFIX, KEAP1, NOD2, PDCD4, LGALS4, SENP2, HPGD, ITGA9, RXRA, TIMP1, GRPR, DDIT3, LY96, XRCC6, TIMP2,
LEP, DUT, PTPN11, SOAT2, ZNF304, FSCN1, LAMP1, TRMT9B, ETS1, CD4, F11R, S100A4, GPR35, SLC5A11, MAP4, SST, MIR192, HSPD1, FUT3, DKK4, IGFBP4, CXCL12, CSF2, DTX1, TFF1,
SLC23A1, MS4A12, ANXA2, ABCG8, KRT8, ITGB1, JAK2, LTBR, AURKA, IGFBP3, SMUG1, LALBA, EGR1, GRP, PSMC6, CALM3, SNX1, CALM2, CBLIF, TGFBR2, IGFBP6, CHPF, CDH22, CALM1, ITGB6,
BBC3, AKR1C1, STX2, IKBKB, MAPK9, HAS3, TLCD5, DHFR, PMS2, SULT1C3, KLF5, ILK, PRF1, CLDN8, DKK1, IL13, MIR215, PHB2, TLR3, NR3C1, ABCG5, XBP1, PDZK1, CASR, CYP27B1,
FPGS, ACSL5, SLC60A2, ELANE, TNFRSF10A, GADD45A, MIR32, VCAM1, ST3GAL1, VEGFC, HDAC8, PAK1, STX1A, UCK1, FGF7, VCL, UCKL1, MDM2, HPGDS, ATP7A, FGF19, EIF4EBP1, NOTCH1, ATF4, MYD88,
TK1, MMP10, PRDX1, MUC17, ADHFE1, FXYD3, CASP2, BIRC3, SLC30A1, CARD17P, CD58, SULT1A3, MGAM, HSP90B1, SPIDR, SLC16A5, PPARD, CTSD, CYP2D7, AKR1B10, OSGIN2, GLDN, CAPZA1, TSPAN8, MIR133B,
RARB, CASP4, EEA1, CYP2D6, SLC39A1, ACTA1, CDK2AP1, CYP1B1, HLA-A, BNIP3L, CRB3, UCK2, F3, SFN, LRRC25, CTSB, NOXO1, HFE, MMP1, BNIP3, UGT2B4, SPINK1, HDAC3, PMS1, CAMP,
HK2, CTU1, PLS1, FGFR2, GCSH, PCSK9, BCL9L, MFGE8, GSTA5, MRE11, SOCS3, SLC1A5, ADRA2A, TNFRSF12A, ANAPC10, M6PR, P2RY2, POR, PAOX, GUCY2C, UMPS, SLC26A6, SLC34A2, WIF1, SARS1,
YES1, FGF2, GATA5, BAK1, EPHB2, WEE1, RPS6KB1, MAN1A1, MEP1A, CLDN2, LPAR2, GPRASP3, DCK, CLIC1, CERS6, CDH2, CCR6, LRATD2, JUND, ST8SIA2, FBXO17, XPO1, MIR22, CAB39, SNAI1,
IFNGR1, AQP3, XAGE1B, TNNI3, TGM2, CREB1, HINT1, HPD, PNLIP, H4C3, H4C2, H4C1, H4C6, H4C5, H4C4, H4C12, H4C11, H4C9, H4C8, MSN, H4C15, H4C14, ZRANB1, H4C13, H4C16,
WNT5A, ABCB4, DNAJB7, CXADR, SLC25A16, TNS1, CGN, CYP2B6, SREK1IP1, PI3, NUP58, SYMPK, CYP2C19, GUK1, SESN1, NHERF4, MIR137, RBCK1, CANX, AMD1, LASP1, RHOB, TLR9, SELP, CDC25B,
SLCO3A1, CD320, HPSE, FGFR4, MAPT, TYRO3, RNASEH2A, DIS3, AKR1C2, TGFB2, CCNB1IP1, MAP7, GSR, TMEM8B, CASP6, EPHA2, NKD2, HBA1, HMGA2, ITGAL, BUB1B, B2M, ST3GAL3, SDC2, STARD7,
COMMD10, DLC1, GLI1, FOXM1, LGALS1, CYP2C9, MYLK4, RPUSD2, MAP2, IL32, HDAC11, CES1, HBA2, EIF4E, ENSA, BCL9, NCAM1, ATP8B1, ACE2, SLC6A4, AKT2, GUSB, FUT1, ITGB8, FOLR2,
TCFL5, AKR1C4, COL18A1, CD82, ATR, SLC31A1, CLEC19A, SYTL5, SUMF2, TNC, YWHAE, NPR1, SSUH2, SMPD1, FCGRT, SIRT1, REG4, SIAH1, GART, NMT1, TNFRSF10D, OLFM4, WNT1, SOX2, ROCK1,
IER5L, BMI1, GPR180, ABCC13, CXCL1, PKM, SNAP23, PRDM2, SMAD3, ARHGDIB, AKAP12, FZD10, SLC52A3, PINX1, LGALS3BP, ACE, ATF2, LRRC24, PLG, RET, GPR39, HBEGF, MIR31, RIN1, ITGB7,
PPP2CA, KCNN4, MTDH, RAD51, PKN1, GCG, SPN, USF1, MX2, PRKAR2B, INSR, PTPN1, PUF60, CDK15, PLCG1, SLC27A4, SPINT1, MARVELD3, MYO18B, SULT1C2, USF2, RPTOR, LAMP2, TCN1, ARHGEF1,
DUOX1, TRRAP, MIR214, ARSH, GLS, ENC1, CLDN5, ZSCAN18, C2orf68, RAD50, SLC30A4, ADSL, STC1, TRPV5, ATG16L1, ANAPC5, GLI2, PLAAT2, PGLYRP3, SLC29A1, LTB4R, GATA4, EIF2S1, HSD17B6, FRAT1,
GPLD1, SMS, IFNA2, CBR3, ANGPTL4, HECA, NDUFA13, CADM1, GRB2, GAL3ST2, RDX, PITRM1, KIAA0753, ZDHHC1, MAP3K20, PTK2, CD46, POU2AF3, BBS9, PLA2G1B, LGALS9, HSPA9, FEM1B, CHST5, RIPK1,
NUCLEOLIN, SELL, TP53TG3, KRT19, FHL2, PCCA, SAP30BP, HSD11B2, S100A10, TMSB4X, RAB8A, TM7SF3, IL22RA1, STXBP2, IP6K3, GOT2, PCBP4, ATIC, SATB1, SPHK1, MT2A, CES2, HNRNPM, HMX2, TAGLN,
FAM161B, CHFR, SP4, TRIB3, CD80, RGPD1, CHRDL1, IFNG, SPP1, APOA2, NBPF10, CFLAR, RNH1, REL, SELENOH, TPT1, EEF1A1, KLK14, MNX1, LYZ, ELAVL1, DVL1, BIK, ING1, TCF7,
ABCG1, ANXA4, SNCG, HMGB1, FUT2, SFRP2, TFB1M, CDC20, SULT1A2, DUOX2, NOTO, POF1B, BRCA1, CDSN, UGGT1, MFAP3L, GLS2, DEFB1, ATG5, ACTN4, CXCR2, ADCY2, SLFN11, CDC16, CTSS,
SORT1, ITGA6, SCGB1D1, ID2, PCDHGC3, CILK1, CDK7, UHRF1, FLOT1, SCNN1A, THBS1, ADA, CEACAM7, YBX1, CNR1, COLCA1, POU2AF2, GZMB, NR0B2, MELK, PCDHG@, CCNE1, FRMPD2, ELMO3, RAB22A,
SLC5A1, EIF3B, FAM133A, RPL29, CD63, DR1, SLC16A4, ROCK1P1, ATP2C1, ODAD3, ETV4, OGT, HSP90AB1, SGK1, GPR162, SERPINB1, TMPRSS4, TOX, SLC15A4, SULT2A1, ITGAV, CXCR1, SUMO1, ARL3, PTGES,
RALBP1, NFKBIE, MST1, CP, CDHR5, FOXF1, DNM2, PTHLH, TTYH2, HDGF, IL10, UFD1, CALR, B4GALNT2, RASSF1, IMP3, MAP1LC3B, CEMIP, ASCL2, GCLC, FGFR3, GADD45B, USP22, PATJ, CALU,
TUBB6, CPA1, TRIM41, STON1, SKP2, B3GALT5, MAP3K21, RAC2, CCNB2, AGR2, JAK1, FGF1, DYRK1B, VANGL1, NDRG1, IQGAP1, HSF1, MLKL, CA4, UBN1, ZEB2, MIR17, SDCBP2, MAP2K1, RECQL5,
CSGALNACT1, MAEL, PPP1R12A, EPHB4, IL15, SAMD14, TNFRSF9, SENP1, LDHA, NDRG2, IPCEF1, HLA-B, CASK, PYGB, DPY19L1, PYGL, SPANXB1, RAB6A, TKT, IRAK2, SLC10A3, PLS3, KAT5, GIPC2, AFAP1L2,
TNFRSF1B, PTP4A3, RPSA, MIR15B, IDO1, SEC23IP, UGT2B15, TUBA1A, EIF5A, REPS1, CHI3L1, PYGM, GAA, SLC6A1, TFB2M, LAMB2, TNFRSF6B, FUBP1, KIF11, MED8, RNASE1, TOP2B, TYR, MT1G, MIR27B,
ITGA1, RALA, SLCO6A1, SLC22A3, PPP1R15A, CIAPIN1, DHDH, BRD8, POLI, CD34, LDLR, PRAG1, RNASET2, LMNB1, ONECUT1, MMP3, P4HB, RIPK3, CTRL, LCN2, C3, SLC43A2, NDUFC2, DNMT3A, AKR1C3,
ABCB11, FGFR1, HGS, SDHAF2, SLC22A8, DICER1, PYY, MUTYH, IGF2R, NANOG, CLPP, ERVW-1, HK1, RELB, RNF26, RETNLB, SLC52A1, PTGS1, NR5A2, SMO, LIN28B, USP5, GTSE1, SCNN1G, ST3GAL4,
YPEL3, PRNP, KDM3A, YBX3, ASCC3, ANGPT2, CYP2C8, CDKN2B, THSD1, IL18, ZNF148, WNT2B, CALB1, UGT2A3, H3-4, RPS6, PTGDR, STK31, DSG2, KHDRBS1, PAK4, COPS5, BAG1, KDM4B, SDC1,
MDK, MGAT3, PDGFB, ATG7, DEFA6, APOE, IFT38, SREBF1, RHOA, NPM1, CCNG2, PYCR1, APOBEC1, RRM2, NOCT, DDR1, ZDHHC9, CYTH2, KLRK1, ENO1, CCK, ADAM17, CD59, MBL2, ADAM19,
ATF6, DGCR8, TEX2, APOL6, EPM2AIP1, LTA4H, CCND2, ITGA5, NANOS1, CYP26A1, EEF2, PON2, WSB2, SDF4, CD226, ABCC5, ACTN1, TBX1, APRT, PIK3R3, MTSS1, DNAJB8, TCF4, AP3S1, MYO6,
RCC1, ACO1, ALDH1A1, UGCG, CALB2, P2RY4, HSPA1A, ERN2, SFRP1, FHIT, CTNNA1, SLC13A2, CXCL5, SEMA3F, HDAC6, E2F3, BCKDHB, HNMT, UPRT, TWIST1, MYO9A, CENPF, CREBBP, HSPA8, FAM13A,
BOC, RBP1, EZH2, BCAT1, TPGS2, OMG, PTK6, LGALS8, RGCC, TCF12, MAP2K4, WDR81, UBE2Q1, UBE2Q2, ING5, ZNF703, BRAF, ING3, C1GALT1, BAG3, MIR26B, STRADB, GPA33, MCRS1, BTBD3,
LPAR5, LPAR4, PLEKHG6, CDC14B, RFC5, RNF125, TAF12, SEMA4F, NKD1, HHIP, HDAC4, UBE2H, SUFU, PGM1, EPHA1, RFC3, OSBPL1A, RFC4, MACC1, RAB2B, PSMA5, ATP2A3, ST6GALNAC1, SPINK4, TMPRSS15,
NEK2, TRAK1, TNFRSF19, PPP1R1C, TSLP, CTPS2, SRPK1, ABCA2, MPP3, DKK3, ITGA3, PODXL, GPR132, MAP3K1, RTEL1, GAL3ST4, BEST4, GAL3ST3, EMP1, VSIR, NUBP1, NSL1, GRK5, CHMP2A, FGF18,
GML, COX6B1, BRS3, ACKR3, MYBL2, DEAF1, MIR186, CCNY, CTHRC1, CARS1, RAB25, SIGLEC11, LMO7, ZBTB7A, TKTL1, AGFG1, KHK, ABCA10, DAP, MTO1, MARCKSL1, NPR2, STK3, PA2G4, GLI3,
ZFYVE9, GSTM5, MEX3D, TP73, CA3, KDM4D, ABCA9, RHOBTB1, SLC6A14, SNX18, GALNT1, PON3, SLC15A2, VASH2, PDGFRL, CLEC4G, ONECUT2, B4GALNT3, HEMGN, LCP1, KIF23, STK26, GAGE12G, NEK8, POMGNT1,
RALY, ABCA6, CPA5, MIER1, FCGR3A, POLR3D, AGO2, MYL12A, MTMR3, ABCA5, KIF15, TRAPPC4, GINS4, S100P, BARD1, PTP4A1, SEPTIN1, PSMD4, DNAJC10, CUX1, SLC5A5, AKT3, RARS2, SASH1, SH3PXD2A,
KLK6, MEPE, SPON2, RAN, RFC1, E2F4, FCGR1A, FOXO4, SLC9A1, EXTL3, ABCA8, VANGL2, LPO, IGHG1, S100A5, TIPIN, RAP1B, LRRC3B, HAS2, KIFC1, C1GALT1C1, SOS1, CEACAM8, PATZ1, GSN,
TRADD, ERCC3, PIK3CG, NCF4, PSMD10, CPSF6, ALDH4A1, CALD1, HNRNPK, RGS11, SLC39A14, HLA-C, CREB3L4, VAV1, UBA1, ARVCF, GLRX3, OXA1L, EPS8, ZBTB16, B4GALT1, SCIN, MAP3K9, ACAP1, SELPLG,
RPS19, BMF, ABO, EEF1D, RAP2A, YJU2B, BNIP2, VRK1, PSMB10, ANTXR1, TBPL1, CDK20, PAGE5, RAD17, RAB3IL1, PSAT1, TENT4A, SESN2, MGAT2, IL1R1, G3BP1, RPL39, DDX6, NNAT, CPLX1,
PALS1, NIPSNAP3B, RANGAP1, JAK3, CD164, MED17, ABCA7, PFAS, NLK, REPS2, JAG1, ELOVL4, BMPR2, NBL1, MMD, SCGB2A1, D2HGDH, LLGL2, TWNK, B4GALNT1, FYN, CACYBP, PSMB3, TPX2, KCNH6,
NBR1, CPLX2, DMBT1, SOX13, RPS27L, GPAM, MIR4315-2, MIR4315-1, IL18BP, DFFB, ATP1B1, CTSL, NAT1, ESRP1, TPM1, GINS2, QRSL1, SERPINB5, RAB2A, SMAD7, FZD7, CTNND2, GRIN3B, SMPD3, SHF,
CSF2RA, PRPS2, NOG, SLC8A2, CHD1L, ARTN, BMX, PARP2, KIF20B, HDC, BAMBI, GRIN1, H1-5, CHST14, PMEL, CCT8, MYB, NPTN, TUB, CNN1, TLE4, DNAJA4, ADAMTS15, TOM1L1, MIR93,
HOPX, TACR1, ARG2, IGHA1, THAP11, ITGAX, SYNJ2BP, CCNH, NLRP9, RP9, GUCY2F, SFRP5, NPPC, PIP4K2B, CYP2F1, PSD, TNFAIP3, CAMK2N2, POU2F1, CRABP1, CHSY1, IL22RA2, RBL2, SP3, SLC16A3,
HACD3, CXCL9, FUT4, EHD2, RUVBL2, CELF2, MCC, PTTG1, LGALS7B, HMGB2, MLLT1, RNF34, FBXO44, SAA2, MIRLET7E, ADAMTS18, SELENOW, ITGB2, MED25, PAQR3, RANBP2, WDR83, OR10A4, E2F8, NELL2,
SPANXA1, SPANXA2, EPS15, EIF3E, RFX5, CHSY3, TP53AIP1, SERTAD1, AP1M2, BAD, ST3GAL2, MYT1, ECRG4, BOK, PPAN, SAMD9L, SRM, XAGE2, FBXW11, AMBRA1, SLC6A13, TEX15, ADGRG6, AP2M1, EPB41L4A,
FBXL15, VCX, IK, TRPM1, VDAC1, VCX2, PCOLCE, H3C7, H3C8, H3C4, H3C12, H3C11, H3C2, ZBTB4, HYCC1, CTCF, VCX3B, PASK, USHBP1, CHD7, DOCK1, NEURL1, GNGT1, PLEKHO1, MED19,
VCX3A, PIK3C3, GIPC3, CDC73, TNFRSF25, LYPD3, CTSA, AHRR, SNPH, HELZ, PDCD2, CEACAM3, LGMN, MSI2, INSL6, NFE2L3, H3C6
